mitochondrial transcription factor activity
Sus scrofa, Gene Ontology annotations

Interacting with the mitochondrial promoter DNA to modulate transcription by the mitochondrial RNA polymerase.

Identifier: GO:0034246
Synonyms: mitochondrial polymerase transcription factor activity; mitochondrial RNA polymerase binding promoter specificity activity; mitochondrial RNA polymerase core promoter proximal region sequence-specific DNA binding transcription factor activity; mitochondrial RNA polymerase core promoter sequence-specific DNA binding transcription factor activity; mitochondrial RNA polymerase transcription factor activity, sequence-specific DNA binding; mitochondrial sequence-specific DNA binding transcription factor activity
Parent terms: is a transcription regulator activity
Aspect: molecular function
Evidence codes: IBA biological aspect of ancestor; IEA electronic annotation; ISS sequence or structural similarity

Genes annotated directly (4):
- FOXO3 (forkhead box O3): enables, IEA
- TFAM (transcription factor A, mitochondrial): enables, ISS; IBA; IEA
- TFB1M (transcription factor B1, mitochondrial): enables, IBA
- TFB2M (transcription factor B2, mitochondrial): enables, IBA; IEA
